hereditary spastic paraplegia 43
Homo sapiens, Alliance of Genome Resources disease annotations

A hereditary spastic paraplegia that has material basis in mutation in the C19ORF12 gene on chromosome 19q12.

Identifier: DOID:0110795
Synonyms: autosomal recessive spastic paraplegia 43; autosomal recessive spastic paraplegia type 43; SPG43
Parent terms: is a autosomal recessive disease; is a hereditary spastic paraplegia
Evidence codes: IAGP association of genotype and phenotype

Associated genes (1):
- C19orf12 (chromosome 19 open reading frame 12): implicated, IAGP
